Organism: Canis lupus familiaris
Source: Gene Ontology annotations
Aspect: biological process
Evidence codes: IBA biological aspect of ancestor; IEA electronic annotation

Genes annotated directly (3):
- A0A8I3NL68: involved in, IEA
- SNAPC5 (small nuclear RNA activating complex polypeptide 5): involved in, IEA
- A0A8I3S594: involved in, IEA

Genes annotated directly: involved in, IBA; IEA (5):
- ICE2 (interactor of little elongation complex ELL subunit 2)
- POLR3B (RNA polymerase III subunit B)
- ICE1 (interactor of little elongation complex ELL subunit 1)
- SNAPC4 (small nuclear RNA activating complex polypeptide 4)
- SNAPC1 (small nuclear RNA activating complex polypeptide 1)

GO term: snRNA transcription by RNA polymerase III
The synthesis of small nuclear RNA (snRNA) from a DNA template by RNA Polymerase III (Pol III), originating at a Pol III promoter.
Identifier: GO:0042796
Synonyms: snRNA transcription from Pol III promoter; snRNA transcription from RNA polymerase III promoter
Parent terms: is a transcription by RNA polymerase III; is a snRNA transcription
